monocarboxylic acid metabolic process
Saccharomyces cerevisiae S288C, Gene Ontology annotations

The chemical reactions and pathways involving monocarboxylic acids, any organic acid containing one carboxyl (COOH) group or anion (COO-).

Identifier: GO:0032787
Synonyms: monocarboxylate metabolic process; monocarboxylic acid metabolism
Parent terms: is a carboxylic acid metabolic process
Child terms with annotated genes: acetate metabolic process (32); lactate metabolic process (32); pyruvate metabolic process (39); fatty acid metabolic process (61); biotin metabolic process (8); cinnamic acid metabolic process (2); pantothenate metabolic process (4); formate metabolic process (1); ferulate metabolic process (1); kynurenic acid metabolic process (1); 3,4-dihydroxybenzoate metabolic process (1); glyoxylate metabolic process (11); monocarboxylic acid catabolic process (44); monocarboxylic acid biosynthetic process (43)
Aspect: biological process
Evidence codes: IEA electronic annotation

Genes annotated directly: involved in, IEA (7):
- CDC19 (pyruvate kinase CDC19)
- FAA1 (long-chain fatty acid-CoA ligase FAA1)
- FAA3 (long-chain fatty acid-CoA ligase FAA3)
- FAA4 (long-chain fatty acid-CoA ligase FAA4)
- ICL1 (isocitrate lyase 1)
- ICL2 (methylisocitrate lyase ICL2)
- PYK2 (pyruvate kinase PYK2)

Further genes annotated to more specific terms (135):
PFK1 ISA2 AIM45 MCT1 ALD6 NDE2 NGK1 BIO2 ECI1 BDH2 SPS19 ERR1 FOX2 DLD2 TDH2 TDH3 POX1 BIO5 MDH2 PHO85 ACO2 PAN5 GOR1 PDA1 TPI1
CYB2 EHT1 ERR3 DLD3 ADH1 BIO4 ADH5 PXA1 PDC1 PXP1 CIT3 YHR140W FAT1 FDC1 LPD1 GPM3 ERR2 ALD2 ALD4 FBP1 ACP1 PAD1 ALD5 CIR1 ACS1
DLD1 CEM1 AGX1 IAH1 FAA2 PXA2 CIT2 OAR1 ENO1 ABZ1 PDC5 HXK2 TDA9 OAF1 HTD2 ELO2 ECM31 LAT1 HXK1 PDH1 POT1 ELO1 PCL2 YJR154W ETR1
GPM1 DAL7 PAN6 TES1 TSC13 FBA1 ACH1 CRC1 PHS1 GLK1 PGI1 IFA38 ANT1 ISA1 DCI1 HST3 MLS1 EMI2 PCL1 SCS7 EEB1 TDH1 FAS2 ELO3 PCS60
BIO3 BIO1 IDP3 PFK2 FMS1 OLE1 PDX1 PIP2 FAS1 PGK1 MPO1 ACC1 LIP5 HFA1 ADH4 BIO6 ACB1 LEU2 ENO2 MDH3 TMA17 ACO1 HST4 ADH2 GPM2
BDH1 PAH1 FDH1 ADH3 YER010C NDE1 BNA3 MGL2 PDB1 PDC6
